Organism: Dictyostelium discoideum
Source: Gene Ontology annotations
Aspect: molecular function
Evidence codes: IBA biological aspect of ancestor; IEA electronic annotation; ISS sequence or structural similarity

Genes annotated directly (1):
- cox10 (UbiA prenyltransferase family protein): enables, IEA; ISS; IBA

GO term: protoheme IX farnesyltransferase activity
Catalysis of the reaction: protoheme IX + (2E,6E)-farnesyl diphosphate + H2O = heme O + diphosphate.
Identifier: GO:0008495
Synonyms: haem O synthase activity; heme A:farnesyltransferase activity; heme O synthase activity; protohaem IX farnesyltransferase activity
Parent terms: is a prenyltransferase activity
